Organism: Homo sapiens
Source: Harmonizome dataset HMDB Metabolites of Enzymes
Set type: metabolite
Association: protein-metabolite associations by manual literature curation
Measurement: association by literature curation

Genes (34):
APOA1, APOA4, APOA5, APOB, APOC3, APOE, CD36, CEL, CES1, CETP, CPT1A, CPT1B, CPT2, DGAT1, DGAT2, LIPA, LIPC, LIPE, LIPF, LIPG, LPL, MGLL, MOGAT1, MOGAT2, MOGAT3,
MTTP, P4HB, PLB1, PNLIP, PNLIPRP1, PNLIPRP2, PNPLA3, PNPLA4, SLC27A1

Gene list: TG(16:0/18:1(11Z)/20:2n6)
Link: http://www.hmdb.ca/metabolites/HMDB44096
